Organism: Homo sapiens
Source: Harmonizome dataset GO Biological Process Annotations
Set type: biological process
Association: gene-biological process associations from curated gene annotations
Measurement: association by literature curation

Genes (22):
ACVR1 BMP2 CCN1 EFNA1 FGFRL1 GATA3 HEY1 HEY2 HEYL JAG1 MEF2C NOTCH1 NOTCH2 SCX SOX4 SOX9 STRA6 TBX20 TBX5 TGFB2 TWIST1 ZFPM1

Set: heart valve morphogenesis
The process in which the structure of a heart valve is generated and organized. (Gene Ontology, GO_0003179)
Link: http://amigo.geneontology.org/amigo/term/GO:0003179
